# Late-onset retinal degeneration

Organism: Homo sapiens
Source: Orphanet rare diseases and associated genes

Late-onset retinal degeneration is an inherited retinal dystrophy characterized by delayed dark adaptation and nyctalopia and drusen deposits presenting in adulthood, followed by cone and rod degeneration that presents in the sixth decade of life, which leads to central vision loss. Anterior segment features such as peripupillary iris transillumination defects and abnormally long anterior zonular insertions are also observed. Choroidal neovascularization and glaucoma may occur in the late stages of the disease.

Associated genes (1):
- C1QTNF5 (C1q and TNF related 5): disease-causing germline mutation(s), PMID:12944416

Identifier: ORPHA:67042
Parent terms: is a Rare genetic isolated progressive predominantly macular disorder; is a Rare genetic isolated progressive generalized retinal disorder; is a Rare isolated progressive generalized retinal disorder; is a Rare isolated progressive predominantly macular disorder
